# chrna3

Organism: Homo sapiens
Source: Harmonizome dataset GeneRIF Biological Term Annotations
Set type: biological term
Association: gene-biological term associations from literature-supported statements describing functions of genes
Measurement: association by literature curation

cholinergic receptor, nicotinic, alpha 3 (neuronal). This locus encodes a member of the nicotinic acetylcholine receptor family of proteins. Members of this family of proteins form pentameric complexes comprised of both alpha and beta subunits. This locus encodes an alpha-type subunit, as it contains characteristic adjacent cysteine residues. The encoded protein is a ligand-gated ion channel that likely plays a role in neurotransmission. Polymorphisms in this gene have been associated with an increased risk of smoking initiation and an increased susceptibility to lung cancer. Alternatively spliced transcript variants have been described. [provided by RefSeq, Nov 2009] (NCBI Entrez Gene Database, 1136)

Genes (7):
- CHRNA3 (cholinergic receptor nicotinic alpha 3 subunit)
- CHRNA5 (cholinergic receptor nicotinic alpha 5 subunit)
- CHRNB3 (cholinergic receptor nicotinic beta 3 subunit)
- CHRNB4 (cholinergic receptor nicotinic beta 4 subunit)
- COMT (catechol-O-methyltransferase)
- IREB2 (iron responsive element binding protein 2)
- SERPINA1 (serpin family A member 1)
